# Primary Lens fiber - Eye

Organism: Homo sapiens
Source: Enrichr library HuBMAP ASCTplusB augmented 2022
Set type: marker genes of a cell type
Resource: https://hubmapconsortium.github.io/ccf-asct-reporter/

Genes (101):
- NAT8 (N-acetyltransferase 8 (putative))
- JTBP1 (jumping translocation breakpoint pseudogene 1)
- TBX21 (T-box transcription factor 21)
- CACNA1E (calcium voltage-gated channel subunit alpha1 E)
- ZFP64P1 (ZFP64 zinc finger protein pseudogene 1)
- SNX2P2 (sorting nexin 2 pseudogene 2)
- CASQ1 (calsequestrin 1)
- CACNA1I (calcium voltage-gated channel subunit alpha1 I)
- RP11-702C7.1
- C5orf58 (chromosome 5 open reading frame 58)
- GPR174 (G protein-coupled receptor 174)
- TRAJ19 (T cell receptor alpha joining 19 (non-functional))
- RP11-814E24.1
- CACNA1F (calcium voltage-gated channel subunit alpha1 F)
- NEUROD1 (neuronal differentiation 1)
- RP11-557J10.3
- SLC8A2 (solute carrier family 8 member A2)
- GABRA1 (gamma-aminobutyric acid type A receptor subunit alpha1)
- HUS1B (HUS1 checkpoint clamp component B)
- MZT1P1 (mitotic spindle organizing protein 1 pseudogene 1)
- RAX2 (retina and anterior neural fold homeobox 2)
- TRAJ44 (T cell receptor alpha joining 44)
- RP11-480I12.2
- C7orf33 (chromosome 7 open reading frame 33)
- INSM1 (INSM transcriptional repressor 1)
- INSM2 (INSM transcriptional repressor 2)
- EQTN (equatorin)
- POU3F2 (POU class 3 homeobox 2)
- RP11-478C6.1
- OR9R1P (olfactory receptor family 9 subfamily R member 1 pseudogene)
- TRAJ46 (T cell receptor alpha joining 46)
- ABCD2 (ATP binding cassette subfamily D member 2)
- CYP2W1 (cytochrome P450 family 2 subfamily W member 1)
- RPL5P21 (ribosomal protein L5 pseudogene 21)
- VSIG4 (V-set and immunoglobulin domain containing 4)
- CSRP3 (cysteine and glycine rich protein 3)
- TMEM244 (transmembrane protein 244)
- RP11-307E17.9
- ACTG1P18 (actin gamma 1 pseudogene 18)
- CTD-2566J3.2
- CSNK1G2P1 (casein kinase 1 gamma 2 pseudogene 1)
- RPGRIP1 (RPGR interacting protein 1)
- CAP2P1 (cyclase associated actin cytoskeleton regulatory protein 2 pseudogene 1)
- NDUFB5P2 (NADH:ubiquinone oxidoreductase subunit B5 pseudogene 2)
- CASQ2 (calsequestrin 2)
- CRYBA2 (crystallin beta A2)
- CENPUP2 (centromere protein U pseudogene 2)
- RP11-18B3.2
- RP11-231N9.1
- TRPC7 (transient receptor potential cation channel subfamily C member 7)
- IFNL4P1 (interferon lambda 4 pseudogene 1)
- IMPDH1P11 (inosine monophosphate dehydrogenase 1 pseudogene 11)
- RP11-411G7.2
- SSTR3 (somatostatin receptor 3)
- RP11-445J14.1
- MYBPC1 (myosin binding protein C1)
- SSTR5 (somatostatin receptor 5)
- OR51E1 (olfactory receptor family 51 subfamily E member 1)
- RP11-11N6.1
- CTD-2146O16.1
- RP11-307F22.2
- NDUFAF4P4 (NADH:ubiquinone oxidoreductase complex assembly factor 4 pseudogene 4)
- FUT5 (fucosyltransferase 5)
- LGSN (lengsin, lens protein with glutamine synthetase domain)
- NDUFS5P1 (NADH:ubiquinone oxidoreductase subunit S5 pseudogene 1)
- RGS18 (regulator of G protein signaling 18)
- CPNE6 (copine 6)
- SAPCD2P3 (suppressor APC domain containing 2 pseudogene 3)
- AC005042.2
- TRAJ37 (T cell receptor alpha joining 37)
- RPL23AP33 (ribosomal protein L23a pseudogene 33)
- PRDM13 (PR/SET domain 13)
- AC093787.1
- GABRG2 (gamma-aminobutyric acid type A receptor subunit gamma2)
- UBA52P8 (ubiquitin A-52 residue ribosomal protein fusion product 1 pseudogene 8)
- LENEP (lens epithelial protein)
- SAMD7 (sterile alpha motif domain containing 7)
- IFNK (interferon kappa)
- OR5K1 (olfactory receptor family 5 subfamily K member 1)
- AC016909.2
- CTC-507E2.2
- LRRC30 (leucine rich repeat containing 30)
- AC073464.4
- AC003989.4
- CYP11B1 (cytochrome P450 family 11 subfamily B member 1)
- CPLX4 (complexin 4)
- GABRR1 (gamma-aminobutyric acid type A receptor subunit rho1)
- MYH4 (myosin heavy chain 4)
- CLEC2A (C-type lectin domain family 2 member A)
- RP11-118D22.3
- RP11-382N13.4
- LINGO3 (leucine rich repeat and Ig domain containing 3)
- AMER3 (APC membrane recruitment protein 3)
- MS4A15 (membrane spanning 4-domains A15)
- RP5-1073F15.1
- BFSP2 (beaded filament structural protein 2)
- TRAJ38 (T cell receptor alpha joining 38)
- CELF3 (CUGBP Elav-like family member 3)
- ANKRD30BL (ankyrin repeat domain 30B like)
- ADAD1P2 (adenosine deaminase domain containing 1 pseudogene 2)
- EIF4E1B (eukaryotic translation initiation factor 4E family member 1B)
